Organism: Macaca mulatta
Source: Gene Ontology annotations
Aspect: cellular component
Evidence codes: IBA biological aspect of ancestor; IEA electronic annotation; ISS sequence or structural similarity

Genes annotated directly (3):
- DBN1 (drebrin 1): is active in, IBA
- GPER1 (G protein-coupled estrogen receptor 1): located in, ISS
- SEZ6 (seizure related 6 homolog): is active in, IBA | located in, IEA

Genes annotated directly: located in, IEA (13):
GSK3B PRKAR2B APP JPH4 MPP2 RTN4R MAP2 PSEN1 ZNF804A SYNGAP1 INPP5J ARHGEF2 GIPC1

GO term: dendritic shaft
Cylindric portion of the dendrite, directly stemming from the perikaryon, and carrying the dendritic spines.
Identifier: GO:0043198
Parent terms: is a cellular anatomical structure; part of dendrite
